pulpitis
Homo sapiens, Harmonizome dataset DISEASES Text-mining Gene-Disease Association Evidence Scores

Set type: disease
Association: gene-disease associations from automated text-mining of biomedical literature
Measurement: association by text-mining

Genes (73):
ECSIT, SLC75A1, TRPV1, NPS, DEFB104B, TAC1, SLCO2A1, MMP1, CALCA, AMY1B, AMY1C, AMY1A, MMP3, KDM6B, CXCL8, KNG1, CCL13, IL1A, SCN8A, CPEB1, TRPV2, SCN10A, EPHA7, TLR4, TNF,
P2RX3, HGF, CCR6, DIO2, BMP7, PSTPIP1, AIM2, PTGS2, CCL20, IL1B, AOC2, NPY, TRPM8, CMA1, MMP2, FOS, DSPP, CD68, TLR2, CDIPT, NOD1, FDPS, HDC, TIMP1, EIF2AK3,
IBSP, IL6, SCN3A, ABCC4, MIR221, DECR1, CARD17P, SCN4A, WNT5A, SPG7, AOC3, TIMP2, THY1, VCAN, PTGES, CXCL10, SOD2, TACR1, CNTNAP1, PDLIM7, CHGA, MCAM, GLUL
